Set: Facial Hypotonia
Species: Homo sapiens
Database: Harmonizome dataset DisGeNET Gene-Phenotype Associations
Description: Reduced muscle tone of a muscle that is innervated by the facial nerve (the seventh cranial nerve). (Human Phenotype Ontology, HP_0000297)
Link: https://www.disgenet.org/browser/0/1/0/C1845251
Set type: phenotype
Association: gene-phenotype associations curated from genetic association studies
Measurement: genetic association by data aggregation from genome-wide association and other genetic association studies

Genes (33):
AMPD2 AP4B1 AP4E1 AP4M1 AP4S1 ASXL1 ATRX CACNA1C CAMK2G CHAMP1 DSE GRIA3 H3-3A IRF2BPL KCNK4 KDM5C MECP2 MYOT NGLY1 PCGF2 PEX1 POGZ PPP2R1A PPP2R5D RAB11B
SCN8A STAG2 STRADA TBCD UNC80 VPS13B XYLT2 ZBTB11
